IRF8 (interferon regulatory factor 8)
Homo sapiens, ChEA3 tissue library, other lower GI

Content: genes co-expressed with the factor in samples of this tissue

Co-expressed genes (300):
CTSS, PPP1R16B, CASP1, RASSF5, RGS1, PTGER4, SLCO2B1, JAML, IL10RA, DEFA5, CCL24, ADAMDEC1, MXD1, HLA-DRA, CCL11, SIRPG, TMPRSS2, HLA-DPA1, CD163L1, BNIP5, ARHGAP4, LGALS4, LGALS2, ALDOB, LRRC66,
GSDMB, PLCB2, SERPINB1, TMEM176B, FUCA1, SOWAHA, PLAC8, SEMA6D, HKDC1, ETS2, EPCAM, ARHGAP9, DEFA6, NLRP6, GBP3, MGAT4A, HNF4G, SYK, PGLYRP4, CSF1R, KLF4, AQP1, RP4-641G12.4, ADH1B, ZZEF1,
TTC24, USH1C, KBTBD11, TMC8, TNFRSF11A, CTLA4, WDFY4, NR1H4, SLC17A4, PTK2B, URAD, DNASE1L3, FUT3, ANO9, TSPAN8, CLRN3, VDR, GFI1, CCL21, TDP2, TLDC2, LTA, NR3C2, KLF13, CERK,
DNASE1, GPA33, SLC22A23, PARP12, IKZF1, GPR31, ANKS4B, TRIM14, MYO1A, PTPRH, PRKCB, GCH1, IL2RG, ARHGAP27, EPB41L3, HHLA2, FOS, KHK, GIMAP6, FABP2, CDX2, SEL1L3, PIK3C2B, GIMAP8, TFF3,
TM4SF20, INPP5D, PLS1, TMEM176A, ADGRG7, SLC25A5, CLEC10A, RP11-761N21.2, CPA3, AOAH, MTMR11, CEBPE, MOGAT2, GPD1, SPINK4, TNIK, RNF19B, ATP1B3, MYO7B, RASAL3, HLA-DRB1, IL13RA1, VIL1, CASP5, IL17REL,
EFHD2, MS4A6A, SLCO2A1, PTPRCAP, SLC27A2, ADTRP, MYO18A, TBC1D10C, CORO2A, GK, CEBPG, VCAM1, CD69, PLCB3, DDC, STAB1, ATOH1, PLN, NCF4, MEP1A, LTB, SDHD, REG4, LY75, CYP27A1,
ABHD3, SLC7A9, SLC6A4, B3GNT7, CHP2, KDM5D, CARMIL2, MISP, CD74, POF1B, SUCLG2, CH507-42P11.8, ZNF511-PRAP1, AFG3L2, DPEP1, SLAMF7, IDH3A, ATP1A1, GIPC2, CR2, EHBP1L1, CLDN2, REG3A, UQCRC2, HCLS1,
TEP1, CGN, TIFAB, GOLIM4, PLD1, PPIP5K1, CYTIP, ENPEP, ABHD6, FGD2, SLC23A1, LIPA, C1QB, TSPAN3, TRIB1, CRACD, NFKBIZ, YBX2, C1orf115, SPINK1, COL6A5, GLUD1, B3GALT5, C1QC, PLA2G2A,
MYO1D, OAT, PARVG, ACOX1, TNFRSF14, MICALL2, SLC30A10, CHAT, NET1, RBP2, KRT20, TJP2, DUSP5, NPNT, PRAP1, STK17B, CAB39, SEMA6A, CTSZ, MPEG1, SOWAHB, CARD10, SYNPO, PTPRE, UBASH3A,
MYO15B, TAGAP, NR5A2, PLEKHS1, LCT, LRRC19, MCL1, GRK2, AKAP1, MS4A1, C12orf42, DHRS11, FAM30C, GUCY2C, MYO5B, RP11-641D5.1, RIPK1, C7, MFN2, INAVA, PAX5, SFXN3, CCDC68, PLEKHA7, CD247,
CDH17, PBLD, GSKIP, VWA5A, PECAM1, TMEM106C, TMCC3, LDHAP4, ADAMTS14, ACE, RAVER2, CLDN23, HEPH, CYCSP39, DUSP1, SLC9A3, ARHGDIB, CAMK2G, GIMAP1-GIMAP5, ACSS2, MLXIPL, UQCRFS1, NKX2-3, OPTN, ABR,
CLCA1, GSTA1, CD244, XPNPEP1, CDC42EP5, DEFA4, RALGPS1, EPHX2, LIMA1, ACACB, CPO, FGD3, RCSD1, GRK5, SCP2, NPY6RP, MPP7, BCL11B, A1CF, CHRM4, NHSL1, GALNT12, ACSS1, DOCK2, GRAMD4
